Organism: Homo sapiens
Source: ChEA3 tissue library, hematopoietic
Content: genes co-expressed with the factor in samples of this tissue

Co-expressed genes (299):
CSHL1, CSH2, GH2, MME, CSH1, SH3TC1, CD9, PGAM1P2, RPL23AP68, GTF2IRD1P1, NUDT19P4, PTTG2, SEC63P1, AC006499.1, APC2, RP11-282M24.1, AHDC1, PRB1, OR52B5P, IGHJ2, VPREB3, FOXO6, AC009506.2, RP11-561C5.7, MICB,
HEXIM2, NAV1, LRIG1, GFI1, EBF1, HHIP, MLXIP, FAM25G, BACH2, RP11-252P18.1, DEPP1, PAIP1P1, HNRNPLP1, RP11-295B17.6, TCF3, BLACE, RESF1, LEF1, MTCO2P27, ZHX2, IGHV8-51-1, MYO18A, REXO2, CCDC102A, RPL23AP22,
PSMC1P8, ITSN2, SNX3P1Y, RP11-927P21.8, RP11-317F20.2, RP11-554D15.2, EPHA7, SSX2IP, VPREB1, SAPCD2P4, WASF1, TOP2B, RCAN1, AKAP12, SMAD1, MTCO1P54, SH2D4B, DTX1, NPY, LRRC14B, AHCTF1, IGHVII-78-1, CTA-246H3.11, TIMM22, GAB1,
CD79B, SNRPGP18, SLC4A1APP1, PAX5, ASLP1, RASGEF1C, MZB1, UHRF1, ZNF337, EDEM1, RCSD1, NSUN6, RAG2, RP11-281J9.1, LCN6, PIK3CD, PSMC1P3, FAM53B, SNX2, SAAL1, RIMKLB, OSBPL9P1, RPS4Y2, PDE6D, SPRY1,
ARPP21, HOOK3, NIBAN3, TCL1A, HNRNPH1, CD22, PFN1P4, KCNJ13, COX8C, MYO18B, MDM4, CYTH3, DNTT, TTC7A, AEBP1, GRM4, ERP27, PRKCG, TAPT1, FAM180B, HLA-DMA, UBE2J1, DDR1, AC131097.4, HIP1R,
ATP6V1E2, GOLM2P1, GOLGA3, RP11-316K19.3, GPSM1, AC104650.1, SIMC1, GPR143YP, CD74, TNK2, RAB3IP, IGHV5-78, RP11-432M8.8, CD79A, CHMP7, KCNC2, RP11-294C11.5, MAP4K5, SYVN1, CCSAP, MIX23P1, HLA-Z, CDS2, TMPRSS11B, AC079150.2,
IGLL1, SV2C, SYNE3, BCL7A, AC004019.10, KRT19P2, CCDC177, KRTAP4-6, FCRL1, B3GNTL1P2, DUSP12, RUBCNL, KCNMB3, RPS21P4, RPL23AP63, AOX3P, TSBP1, SEMA6C, SLC35D1, PAG1, RP11-950K24.2, MYLK, RP11-760D2.4, RP11-95M15.2, RP11-611O2.3,
CD19, RP11-496H1.1, LOC440461, GRAP, WDR89, TCL1B, IGHM, GAPDHP41, CIAO3, ARHGAP17, HMHB1, LDC1P, SPTBN1, RP11-12J10.3, TRAJ24, IGHD2-15, AC072052.7, POLR2J4, GABPB1, DPEP1, RP4-744I24.4, SOAT1, EIF2AK3, ABCA1, ZNF292,
PFN1P8, RAB33B, ZNF444, ABHD17B, CLCN3P1, DGKA, FAM3C, ACTBP9, AC005017.2, CD72, HOOK2, KRABD4, IGKV2OR2-10, AC114737.3, OR7C1, PIK3C2B, EGFEM1P, RP11-100N3.2, KDM7A, CTC-523E23.9, IQCN, ASH2LP1, YPEL1, TMEM263, ZBTB18,
LGSN, RP11-266L9.1, AUTS2, HLA-DMB, PPP2R3B, TUBA8, RASAL1, ACE, AC243687.1, GRAMD2A, GNG7, GLUD1P2, ST8SIA3, AC079807.1, ZNF783, PLEKHM1, RPL23AP46, RP11-216L13.16, MLH1, KLHL14, ATF7IP, YTHDC1, FUT2BP, LTB, C17orf75,
FBXW4, GALNT9, RASSF2, APOL3, GKAP1, DPP8, NEIL1, NOL4, AOX2P, HSPA2, OPRL1, PITPNM2, RPL7P60, RP1-28C20.1, APBB1IP, ARGLU1, RPL29P23, PFN1P2, EIF2S2P4, DAGLB, SHROOM2P1, P2RX6, BEST3, KREMEN2, RP11-305F5.2,
H3-5, BCR, CH507-9B2.2, CHST15, YWHAQP5, OARD1, KB-1090H4.2, MSGN1, TNFRSF21, PRELID3BP5, ARHGEF4, NGFR, GRAPL, SESN1, RP11-597G23.1, TERF2, CYGB, ZFX, NPIPB4, AP005901.1, CD38, RNASE10, DOK3, SPPL2B

Transcription factor: RAG1 (recombination activating 1)
